# SNU869

Organism: Homo sapiens
Source: Harmonizome dataset CCLE Cell Line Gene Mutation Profiles
Set type: cell line
Association: gene-cell line associations by mutation of gene in cell line
Measurement: gene mutation by hybrid capture sequencing

cell line derived from biliary_tract (Cancer Cell Line Encyclopedia)

Genes (82):
ALPK1, PDE4DIP, SMAD4, MYLK, HNF1A, KLK7, NCAM1, VRK3, CD40, FNBP1, DYRK1A, TRRAP, CTNNB1, MAP3K1, NR1H2, TNNI3K, CACNB2, GRIA3, NPM1, LIFR, HIF1A, ZNF521, MAP3K14, NPRL2, FN1,
HLF, ITGB1, BLNK, ILK, ERBB2, PALB2, SPEN, PIK3CA, CNTN6, KRAS, ADCK1, AKAP12, CREBBP, PGR, KAT6B, AFF3, CHRNA5, CEP43, KALRN, ZNF217, DGKB, RPTOR, MAML3, AKAP9, COL3A1,
TTN, ITPR2, PAX3, TMEM123, ADGRG4, RPS6KL1, MLKL, PIK3C2G, RECQL4, CASP4, ETV1, ADAM28, MCL1, LASP1, ADAMTSL3, CCDC50, EPHA8, SP140, PEAK1, NCOA3, EIF2AK4, MCM3AP-AS1, EPS15, DDIT3, ALPK3,
ISG15, CHD8, VEGFC, EPHA6, CLTCL1, PIK3C2A, VAV1
